Organism: Homo sapiens
Source: Enrichr library DepMap CRISPR GeneDependency CellLines 2023
Set type: genes whose CRISPR knockout reduces the fitness of a cancer cell line
Resource: https://depmap.org/

Genes (343):
ZNF578, LRRC37A2, SINHCAF, PLAC9, CLCC1, CTDNEP1, SLC6A8, AHCYL1, APC, NAGPA, CXCL2, HID1, ACD, RFWD3, AMY2A, HNRNPR, FGFBP3, NDE1, OR4N2, SMG8, SCFD2, H4C7, STN1, MANF, TBL1XR1,
SPAG5, CRX, RHOF, GIGYF2, ZC3H3, AQP10, TECR, MALL, GOLGA8N, DCST2, H3C11, CBFB, ADAT3, ABHD17A, H2AC25, RUNX1T1, C1orf56, EIF4A2, SPNS1, BLTP2, FAIM, IDH3A, MYB, RASL11B, POLR1G,
EIF5B, LCN10, MAST1, H3C4, ABHD11, PFAS, LENG1, ERAL1, SLFNL1, C17orf58, DPH6, AQP6, MBNL1, TWF1, LLPH, RBM12, TMEM92, MOG, BCDIN3D, TRPM4, RABIF, TCERG1, INS, SH3GL3, ADSS2,
PRKAR2A, ATN1, KLHDC8A, KRTAP10-9, DUXA, SPI1, TAFAZZIN, UNC5B, IRF2BP2, MESP2, LAMTOR4, KIFBP, PPIH, KIF1B, VWA5B2, KIT, PNMT, NISCH, EP300, HAPLN2, MTRF1L, TSHB, ASPM, SPTSSA, TUBG2,
ZEB2, OR10A4, MAP3K20, ENDOG, RHPN1, LDB1, DCAF10, LYL1, METTL17, H3-3B, MRPS27, NUTM2A, OR2T2, NDUFB4, MIOS, PIK3CD, ARF1, VTI1B, LUC7L2, MRPL50, LSM12, NDUFS2, CACNA1G, HDAC7, EPOP,
SAMD4B, RRAGA, API5, CIZ1, REV3L, ARL4D, ACTR1B, MZT2A, TTC22, MT2A, OR10H1, BSN, OR4C46, ABRAXAS1, CSH2, TOX4, CEP131, FAM25A, SRGN, FGFR1OP2, GCSH, CHRAC1, ZNRD2, PPCS, BMPR1A,
SUOX, RCSD1, LIN54, ZNF468, CLK2, SETD5, DDA1, PTMS, NDUFAF2, EPC2, CAND1, IPPK, CACNB1, MEF2C, IL18, CPAMD8, PBX2, ZRANB2, UBE2H, STX4, ASCL5, EMC6, TMEM167A, LGALS3BP, PRRC2A,
AP1G1, HSF1, LPCAT3, AURKAIP1, UBE2A, ATP23, IP6K3, ISYNA1, RGPD4, UBE4B, OR8A1, PIK3R1, USP32, OR7G2, MEMO1, DCAF15, MOK, ACTR3C, RAB10, LHX5, SEPHS2, AKAP8L, KRTAP10-11, CITED4, SLC38A2,
UMPS, KDR, USP18, SUGP2, ST6GAL2, PDGFRA, SLC25A5, WARS2, AP1S1, CSK, CS, SIGLEC11, CDK6, DNAJB12, TKFC, SAP130, KRAS, MARCHF5, CHIC2, MRPS15, PCM1, GOLGA6B, CDS2, RAB5C, RAB13,
PPP4R3A, SNAP29, NDUFA6, SOWAHC, FKBP1A, RGP1, HOXC6, H2AC8, RALGAPA1, PCDHGC3, SREBF1, S100A11, SGCB, SOS1, MACROH2A2, CNOT9, CEBPE, COG2, RNF40, THAP3, MEAF6, VPS54, ROCK1, LRRC57, TMEM230,
IMPDH2, PPM1G, POT1, ATP6V0A2, COX5B, CDC25A, MRPL51, MARCHF6, BAP1, KLF7, SETDB1, CBLN1, RAB11A, FGD4, OPHN1, SLMAP, MICOS10, CEP78, ATP5MC1, MKRN1, NAMPT, MYO9B, MAP1LC3B, KRT33A, SRD5A3,
EMC1, IFITM2, DNAJC30, SIRT7, DYRK1A, SLC44A3, DROSHA, SLC25A10, ZDHHC11, LGALS9B, ZNF217, TEKT2, PRR30, KMT2D, GH2, RHBDF1, SLC20A1, RPS6KB1, PTP4A2, TNS2, PTPRU, CHST4, PLCE1, ATP13A1, MTMR4,
LIN9, MEIOC, WDTC1, PDE1C, MLX, RBSN, HIGD2A, CIMIP2A, UCN, ITGB5, KIF2C, MRPS26, COXFA4, MYBL2, COA5, COG4, EPC1, MTFP1, EFNA3, NFE2L3, NCLN, FAM50A, WAC, SMARCA4, NAIF1,
RAPGEF1, DRG1, EMC4, H3-4, LRRC66, HIF1AN, GNAQ, SHLD2, MRGPRX3, CACNB3, TEX14, TMX2, TRIM9, WFIKKN2, NPEPPS, LYRM2, CCDC12, CIT

Gene set: KASUMI-1
